Organism: Homo sapiens
Source: Harmonizome dataset PFOCR Pathway Figure Associations 2024
Set type: pathway
Association: protein-pathway associations extracted from figures in published literature
Measurement: association by literature curation

Genes (7):
- ATG13 (autophagy related 13)
- ATG14 (autophagy related 14)
- PDK1 (pyruvate dehydrogenase kinase 1)
- PTEN (phosphatase and tensin homolog)
- RHEB (Ras homolog, mTORC1 binding)
- TSC1 (TSC complex subunit 1)
- TSC2 (TSC complex subunit 2)

Set: PMC1828869__F2
Regulation of induction and vesicle nucleation (Pathway Figure Optical Character Recognition, )
Study: PMC1828869
Link: https://pfocr.wikipathways.org/figures/PMC1828869__F2.html
